negative regulation of triglyceride biosynthetic process (GO:0010868)
Mus musculus, miEAA, GO Annotations indirect mature

microRNAs (14):
- mmu-miR-138-5p
- mmu-miR-146b-5p
- mmu-miR-195a-5p
- mmu-miR-199a-5p
- mmu-miR-19b-3p
- mmu-miR-200a-3p
- mmu-miR-204-5p
- mmu-miR-217-5p
- mmu-miR-22-3p
- mmu-miR-29b-3p
- mmu-miR-301b-3p
- mmu-miR-34a-5p
- mmu-miR-7b-5p
- mmu-miR-9-5p
